Organism: Mus musculus
Source: CellMarker 2.0
Tissue: Lymph node
Condition: normal

Marker genes (2):
- Cd69 (CD69 antigen): experiment (PMID 31258537)
- Itgae (integrin alpha E, epithelial-associated): reported as CD103; experiment (PMID 31258537)

Cell type: Tissue resident memory T(TRM) cell, Lymph node
Papers: Immunity to Respiratory Infection Is Reinforced Through Early Proliferation of Lymphoid T RM Cells and Prompt Arrival of Effector CD8 T Cells in the Lungs. Frontiers in immunology 2019 (PMID 31258537)
